Yap1 (yes-associated protein 1) (part 4 of 4)
Mus musculus, TFLink, small- and large-scale evidence

Targets, continued:
Cfap70, Pgap2, Slc12a7, Acvr1, Med9, Jpt1, Ccsap, Trim39, Vnn1, Zfand3, Prkci, Ddr2, Phf24, Ccdc78, Ap1s1, Lin7c, Tcf19, Dcdc2a, Hnrnpf, Ddc, Bard1, Tmem130, Utp11, Rbm25, Gm16181,
Scnm1, Steap4, Josd1, Thada, Cd160, Apoc3, Cct2, Rac2, Nudt8, Ccnd2, Pfkfb3, Dtx3, Tmem229b, Traf2, Dek, Fam76b, Arrdc5, Vps26a, Thumpd2, Slc39a6, Gyg1, Vps25, Frat1, Commd6, Pcsk4,
Notum, Smim12, Ropn1l, Mmd, Hk2, C8g, Ndfip1, Snx18, Fosl2, Plek, Ifitm10, Bzw1, Rpsa, Prpsap2, Arap2, Dcbld2, Krt14, Rpl9, Mrpl21, Pramel7, Ube2k, Zfp322a, Slc1a1, Setd1b, Stap2,
Sema4g, Bckdhb, Hcfc1r1, Rufy4, Ahnak2, Tnni1, Tbccd1, Irf2bp2, Uso1, Gm10840, Pip5k1a, Eif2s3x, Ptpn1, Nkiras2, Eif4g1, Kif1a, Bcl7c, Triobp, Taf3, Tspyl1, Agbl3, Kif17, Zcchc10, Xrra1, Adcy9,
Cenpb, Zdhhc14, Zfp850, Rpp21, Eif3e, Taf15, Cdh11, Ptp4a3, Cyb561, Tex15, Gm20547, Asgr1, Gtf3c1, Tnnt1, Sumo2, Park7, Fbxo45, Slc5a6, Arfip1, Dicer1, Fbxo33, Stt3a, Sergef, Prrg1, Btbd1,
Cry2, Tcea3, Bloc1s5, Lars2, Ctsc, St8sia4, Cited1, Spata31d1a, Ehd3, Hpdl, Cers5, Alpk1, Marcksl1, Cep78, Thrap3, Hadha, Ncoa5, H2-Eb1, Ptrhd1, Was, Trav13-2, Ndufa2, Ift57, Sall4, Slc30a2,
Uba5, Dok2, Erp29, Xrn1, Arid1b, Sema6d, Cbx5, Rbbp9, Rab3c, Crim1, Helq, Dlgap1, Pex11g, Smad3, Tent4a, Tsku, Egr1, Jade3, Uimc1, Dpm1, Zfp933, Eme1, Pigw, Asf1a, Acaa2,
Sphk1, Pafah1b2, Ufsp1, Sh3bgrl3, Zfp454, Dhcr24, Arsa, Aldh9a1, Vps53, Camsap1, Xkr8, Orc4, Fbxo36, Cep43, Lrrc56, Rwdd3, Ltbp4, Slc25a34, Snrnp40, Mrps23, Rpap2, Mb, Polr2l, Smg8, Snx14,
Dynll2, Rae1, Nfatc3, Cep57, Mtfr2, Snx10, Polr3f, Dimt1, Dut, Mcrip2, Ppm1m, Prodh2, Iscu, Fam178b, Zfp82, Syt12, Plpp2, Crygc, Anxa2, Rnaseh2b, Rnaseh2a, Ppp1r21, Rc3h2, Pitpnb, Usf1,
Scrt1, Lin52, Dnajc22, Cul1, Tnni3k, Trim37, Rpf1, Pcnp, Rab11b, Mecom, Slc35e4, Cox5a, Actn4, Nap1l1, Iftap, Myl6b, Coro2a, Caprin1, Arhgef10l, Irak3, Nob1, Lmnb2, Slc9a8, Ptrh1, Gdpgp1,
2310057M21Rik, Nek8, Sh3tc2, Per3, Zfp526, Zbtb37, Ppp1r15a, Gmeb1, Higd2a, Galt, Sephs2, Smg6, Mycl, Cic, Mutyh, Dnpep, Tmem171, Epb41l4b, Ccdc134, Otulinl, Kdm4d, Cby1, Rrp9, Zfp994, Dnajc11,
Rnf103, Mgst2, Efna5, Zfp442, Poc1a, Clcn3, Rfc2, Dnah17, Syt17, Rpl3, Duoxa2, Ids, Aars2, Axl, Mpp3, Hspb6, Rab40b, Rps6kb1, Pola2, Pan3, Ndufa1, Lyset, Ccdc62, Snx1, Ccnt1,
Tmem9, Gpalpp1, Zfp143, Sgo1, Gnai2, Lig1, Lrrc10b, Dhrs7c, Zc3h6, Pdk2, Atf7, Ighv1-12, Mroh7, Zdhhc21, Alkbh2, Ak4, Hlx, Kctd12, Gm2a, Tfb2m, Ca7, Dhx58, Hopx, Osbpl1a, Trak2,
Spin2c, Abcb6, Agbl5, Dcaf11, Dctn4, Il36rn, Anxa2r2, Zfp617, Scamp4, Col11a1, Ube2e2, P2ry2, Ramac, Rnf11, Stk25, Rimklb, Zng1, Rnpc3, Slc38a9, Brd8, Ptprm, Twsg1, Ctps1, Gm13283, Eef1akmt4,
Kcnab3, Isoc2b, Cfap36, Top6bl, Mindy4b-ps, Actg1, Fam50b, Chmp3, Mmp2, Anapc10, Adck2, Vstm5, Ypel5, Tmsb10, Usp1, H2bc3, Or13a28, Zyg11b, Phldb3, Cul4b, Atp6v1b2, Magi3, Mrpl51, Cpsf7, Zbtb42,
Cpt1c, Hic1, Kcna6, Dmxl2, H2-D1, Rilpl2, Dhx16, Uba52, Atp2c2, Clptm1, Epha5, Dnaja1, Stimate, Sf3a2, Irak1, Xpnpep1, Schip1, Cdh3, Abhd14b, Zdhhc20, Cep120, Dync1li1, Vps37a, Phf20l1, Hibadh,
Arhgap8, Bod1, Tmem59l, Alg10, Zbtb45, Synj1, Kcnmb4, Trmt1l, Psmd9, Zfp810, Tle2, Xkr4, Trf, Rps3a1, Wdpcp, Rnf6, Micu3, Pfdn5, Xpnpep3, Med13l, Cldn15, Nudt16l1, Fbxo25, Mgst3, Ppp1r2,
Rbm22, Hexim1, Wdr46, Cx3cl1, Nom1, Zfp712, Ascc1, 1110004F10Rik, Pfn1, Fbxo27, Srek1ip1, Fnbp4, Nadk2, Arpc1a, Npdc1, Myh7b, Srf, Igsf9, Sftpc, Baiap2l1, Depdc7, Mdh2, Lingo4, Anxa5, Palm,
Gm10300, Vps37c, Pex14, Acvrl1, Yap1, Slc35f2, Pxdn, Nphp1, Timm22, Rab15, Flnb, Il11ra1, Pomgnt2, Pnpla6, Gm11032, Gnl1, Pced1b, Gab1, Kif14, Man1a, Tubb6, Rab11fip2, Fbxo9, Minpp1, Stom,
Dexi, Ncoa2, Gins3, Gdf9, Chpt1, Grhl1, E2f3, Gm42878, Osbpl10, Slc5a4b, Cntn2, Cacul1, Zmym4, Ncoa4, Lck, Zfp382, Atp9a, Mrps9, Fbxw11, Trmt1, Rabep2, Kbtbd6, Inpp5b, Naa50, Ccdc93,
Phf21b, Zfp790, Cwc22, Tmem89, Afmid, Plcb3, Gmfb, Lrrc14, Erich6, Acacb, Tmem120b, Wapl, Rbfox3, Cdnf, Chd2, Cfap184, P4ha3, Loxl3, Ilf2, Ntan1, Clec2h, Bbs4, Mpzl1, Mgarp, Ppp1r14b,
Celf1, Mbd2, Zfp207, Homez, Usp54, Cplane1, Sult5a1, Mzt2, Prickle4, Ranbp3, Cirsr, Lgmn, Rps6ka5, Mcts1, Litafd, Kdm3a, Rhbdd1, Ap1m2, Add3, Glt8d1, Trim41, Myl10, Pdgfd, Mmp19, Gmppa,
F10, Sack1g, Epc1, Lman2, Ptpn3, Gm826, Gm38119, Zfp9, Nasp, Tmem97, Dstn, Ccng2, Fech, Zzz3, Egr3, Acad10, Rabl6, Fam219a, Mettl3, Ufsp2, Cul9, Efr3a, Hspa4, Mat1a, Dlst,
Mtdh, 6820408C15Rik, B4galt6, Macroh2a1, Crybg1, Fryl, Slc25a10, Gpc2, Kansl3, Peg3, Lrrc3c, Cdh6, Rubcn, E2f5, Kpna6, Mettl24, Gng5, Gale, Msh4, Jak1, Trim17, Ddx17, Zfp609, Fam13c, Smr3a,
Rraga, Gm10718, Eomes, Scn8a, Sspn, Selenon, Rbms1, Sp3, Tspan5, Zbtb39, Inpp5k, Ppp3cc, Slc61a1, Cbln2, Mmp1a, Ubn2, Scamp3, Xirp1, Zfp953, Tbl2, Gatad1, Pyroxd1, Nfxl1, Phka1, Dyrk3,
Zfp94, Zfat, Pou2f1, Atr, Uggt1, Psmb4, Rfesd, Dip2b, Cys1, Erlec1, Ncdn, Tomm5, Gsdmd, Ncbp2as2, Zdhhc17, Usp48, Ppp1r8, Cldn5, 5730596B20Rik, Hsd17b4, Mapkapk3, Haus2, Rnf213, Copb1, Sars1,
Txnl1, Tpm3, Frmd5, Enox2, Cd300c, Pfn4, Zfp970, Csrnp1, Pcyt1a, Nrip1, Aen, Itgad, Pkig, Pigp, Eif5a2, Hp1bp3, Bmpr1b, Aspm, Kif11, Gm10306, Map1lc3a, Rhof, Maml1, Mavs, Srgap1,
Alcam, Fancd2, Slc38a8, Plk4, Pde4a, Lzts3, Rps2, Pygb, Sap30l, Taf12, Ints12, Sspo, Ociad1, Lman1, Slc38a2, Tchp, Ergic3, Nmt2, Lzic, Rbm20, Rarres2, Rab32, Haus4, Nop58, Cltb,
Ago4, Polk, Specc1, Vwa3b, Pdia4, Lnpep, Ap1m1, Trappc10, Inpp4a, Ubc, Dennd2b, Nptxr, Smap1, Wtap, Ticam1, Mtmr9, Etf1, Wipf1, Gjb3, Btbd19, Smpd3, Zfp523, Ccna1, Cdc14a, Wee1,
Ckap2l, Adgrf1, Gm3336, Tcf24, Traip, Abtb3, Tmem9b, Gm10382, Spaar, Aunip, Virma, Tanc1, Ppard, Hdhd3, Slco1a5, Akr1b1, Cpsf6, Ucp2, Art3, Rcan1, Pax5, Zfp954, Arfrp1, Eif5b, Trps1,
Tut1, Dnah6, Pon3, Cd99l2, Pold3, Ciao1, Krtap10-29, Smox, Hspg2, Cuta, Cers2, Itpr3, Tfip11, Ppox, Pdap1, Plekha5, Rgl3, Ccdc13, Ciapin1, Sec14l5, Ocel1, Gpat4, Slc34a1, Zdhhc9, Phykpl,
Gsn, Cyp39a1, Garnl3, Slc6a6, Gng12, Ahcyl1, Supt20, Srebf2, Ecrg4, Kdm5d, Rab37, Cdk12, Tor3a, Sptlc1, LTO1, Eya3, Ssu72, Celf6, Zfp267, Brms1l, Whamm, Epg5, Man1c1, Birc6, M6pr,
Trappc3, Sirt7, Usp12, Prickle3, Hrh1, Smpdl3b, Rccd1, Atg3, Fam219b, Chmp6, Tbc1d15, Bivm, Abcc5, Fbxo5, Hpd, Dpysl4, Mcat, Gm10974, Tex30, Chsy3, Tmem184c, Heca, Gipc2, Dusp9, Apex1,
Asb4, Hspb3, Ndufa5, Kcnd3, 1810049J17Rik, Elf3, Dffa, 4930550C14Rik, Cox11, Spaca1, Epha2, Itch, Atp6ap2, Cenps, Selenoo, Robo3, Gm5113, Zbtb9, S100pbp, Tmem42, Dnali1, Cd63, Itga6, Git1, Rab3gap1,
Med6, 1700064H15Rik, Copg1, Yae1d1, Ccne1, Nudt14, Jund, Arid4a, Parpbp, Pde8b, Ybx2, Tmem69, Pank2, Krtap1-5, Tsen15, Sycp2l, Map9, Npepps, Ctu2, Llgl1, Tmc8, Or2y1, Rnf34, Mapk1ip1l, Tmem223,
Klf3, Lyplal1, Zfp946, Cert1, Trip12, Dusp13, Ehbp1l1, Itpripl1, Ascl4, Tmem123, Cchcr1, Spaca9, Cfap410, Cxxc5, Cyp2c39, Cops4, Tmem125, Wfs1, Romo1, Igf1, Slfnl1, Scamp5, St7, Samd8, Susd1,
Gorasp1, Zfp770, Lrrc32, Pag1, Dpy19l4, Trp53, Slc35d2, Cpt2, Cks1b, Stab1, Fabp5, Cd36, Rap1gap, Sart3, Susd4, Prr3, Rrbp1, Pltp, Zbtb22, Pde5a, Tmem156, Rnps1, Dnajc24, Ccs, Nme1,
Utp6, Sipa1l2, Ift20, Diaph3, Cdca3, 1810010H24Rik, Parp16, Zfp180, Samd12, Trappc12, Ctnnbl1, Mprip, Omd, Gmps, Ckap2, Ddias, Disp2, Nat14, Gse1, Rb1cc1, Aifm1, Lpl, Anks6, Trav12-2, Magi1,
Zfp455, Rab36, Rnf39, Ifi30, Gm43738, Nsd3, Cdk2, Vgll4, Lgals8, Kat6a, Inhca, Slc39a7, Znhit3, Spag1, Rbfa, Tuba1b, Avil, Flywch1, Kcnk13, Mfsd2a, Ddx10, Ccdc159, Ogfr, Herpud1, Prdm2,
Aktip, Arhgap22, Vapb, Snrpc, Psmb9, Ccdc50, Pbld1, Gdi1, Tmem179b, Pdha1, Dnph1, Exog, Kif2c, Ccdc191, Jph2, Socs7, Timd2, Ttc4, Cidec, Igf2r, Prkab2, Lpcat3, Tm7sf3, Pcgf1, Anp32a,
Med7, Tdrd5, Zranb2, Cds1, Sdcbp, Cops5, Stt3b, Foxp4, Ddx23, Mettl6, Fam98c, Alg6, Etv6, Hspb7, Plscr1, Fpgt, Smurf2, Gabarapl2, Man2b2, Ric8a, Dctn6, Kdm5b, Atad1, Chd6, Micu2,
Srsf2, Hes1, Snrpd2, Usp45, Trim23, Eif3l, Ppp4r1, Lipt2, Fastkd1, Il17rc, Cdc14b, Golph3l, Stat6, Mrpl28, Rnf123, Parva, Zfp874a, Vash1, Adgra1, Ttc39d, Cyb561d2, Zfp830, Herpud2, Rps28, Mlxipl,
Brsk1, Nbl1, Zfp938, Asf1b, Tfg, Zfp935, Rab23, Ap5b1, Zrsr2, Map3k12, Plekha4, Atp5pd, Micos13, Skic2, Coa7, C9, Ddit4, Mrgprf, Amn1, Coasy, Sgca, Foxj1, Trmt6, Polr2h, Srsf6,
Baiap2, Lrif1, Rcor3, Retreg2, Zfp949, Tsr1, Barhl1, Gm27021, Ifnar2, Cdk5, Ppdpf, Rtl8c, Krt7, Cbx6, Pik3c2g, Macir, Cdhr18, Cenpc1, L2hgdh, Arhgap33, Wdr93, Kiaa1522, Wdr76, Grpel1, Pin1,
Heatr1, Gm5089, Cyp2e1, Zfp655, Gpr137b, Ap5z1, Nek4, Cbx2, Olfml2b, Grsf1, Ubxn2a, Adprhl1, Maf1, St7l, Col9a2, Gm5468, Trmt112, Cyrib, Tada2b, Eif6, Chdh, Clu, Chmp4c, Ldaf1, Pdcd4,
Fam98b, Map3k10, Akap1, Emc10, Sap30bp, Gm3739, Med15, Mterf2, Slc2a9, Cop1, Or4s2b, Tmc6, Ltv1, Unc119, Sufu, Erh, Copa, Trim35, Nr3c2, Cldn14, Lhx2, Ypel3, Ogg1, Crybg2, Gpatch11,
Gspt1, Tmem176b, Cbarp, Foxp2, Senp8, Trappc13, Tmie, Sppl2a, Crkl, Tasor, Lgr4, Ap1s3, Gpbp1, Tusc3, Trnau1ap, Gimap5, Rpl36, Tspyl2, Six2, Faf1, Rangap1, Prkar1b, Gstk1, Nuak2, Mgat5b,
Cts7, Txndc9, Wars1, 5730522E02Rik, Smarcc2, Psmc3, Cfap69, Ttc1, Dtna, Arg2, Cox19, Nes, Mars1, Carmil3, Gm28051, Golga4, Invs, Eef1akmt3, Ago3, Grep1, Slx4ip, Sidt2, Dmd, Rhou, Get4,
Copz1, Cars1, Cwf19l1, Calm1, Zfp422, Ces1d, Acot13, Sec62, Tssk6, Ist1, Klhdc8b, Strn3, Opa3, Usp35, Rgs17, Ggn, Fam13a, Rab3il1, Edc3, Rasa2, Sec61a2, Clip2, Meis3, Armc7, Flnc,
Brcc3, Phb1, Dysf, Ankrd34b, Asap3, Phkg1, Ca14, Brme1, Prickle2, Dcp1b, Rnf224, Cep250, Rsad1, Fgd1, Tmbim6, Zfp507, Chrm5, Brsk2, Fate1, Yipf2, Emp1, Rgmb, Lnx2, Brd9, Lsm4,
Gmppb, Fga, Bri3, Tmem39b, Rps20, Dera, Chst12, Clpsl2, Idnk, Clspn, Ky, Pls1, Gnb1, Kdm1a, Tmem175, Ahcy, Coq9, Fndc3b, Cpsf2, Sod2, Psmg3, Ado, Ajuba, Nr2f2, Ankrd40,
Zic1, Wdr81, Cd164l2, Slc14a2, Prrx1, 6430550D23Rik, Rnf19b, Ythdf1, Tm9sf3, Hivep2, Gm5475, Rpl38, Fosl1, Tti1, Dip2a, Mc5r, Tef, Pcnt, Baz1b, Stim2, Csn1s2a, Zbtb34, Cyb5b, Ccng1, Ubqln1,
Vmn1r4, Srsf5, Dmpk, Traj27, Etnk2, Rpl8, Exosc5, Mindy1, Ate1, Lin9, Ndufa11, Rigi, Pctp, Marcks, Pkp3, Prag1, Gm9949, Sdhb, Zfp956, Ift52, Gm11168, F8a, Senp3, Gtf2e1, Smyd4,
Impdh1, Mrps12, Pkm, Ctla2a, Gadd45b, Zzef1, Pnpla3, Tspyl4, Adcy10, Tyw5, Pold2, Mmgt2, Sash1, Cdk15, Ivd, Scn5a, Shisa5, Edem2, B4galt3, Gm15446, Coro7, Gins1, Mfsd6l, Trappc8, Ccl25,
Rhoa, Sulf1, Marchf6, Tob2, Dcun1d4, Nat9, Trim69, Arfgap2, Pacsin2, Vrk3, Kxd1, AI987944, Ptcd3, Jmjd7, Tsc2, Chd1l, Igsf5, Upb1, Aass, Agap1, Cab39, Cdip1, Gsk3a, Tas1r1, Pkmyt1,
Fmo2, Zfp995, Klhl38, Gpx7, Rorc, Slc45a4, Tmem59, Bacc1, Slc12a8, Mdh1b, Ddx27, 1700069L16Rik, Nars2, Traf5, Ints3, Ctdspl2, Tsr3, Aldoc, Esco2, Rhoc, Mettl27, Dennd5b, Ptprf, Gpx8, Thnsl1,
Tor1aip1, Ptch2, Gas2, Ror1, Brd7, Ppp4r3a, Slc44a3, Stk38, Ift140, Phf5a, Il10rb, Paqr6, Stx18, Ifnlr1, Tha1, Ankrd17, Yaf2, Gnpda1, Gpr180, Sos2, Syngr1, Il23r, Slc12a9, Zfand2b, Nxf1,
Lamtor2, Tnpo3, Syt2, Hoga1, Ccdc150, Trim54, 4933408J17Rik, Rprd1a, Galnt1, Fkrp, Dusp12, Tigd5, Spry2, Pgap1, Scel, Raph1, St6galnac2, Greb1l, Snrnp70, Rab2a, Rpl26, Hsbp1, Mthfd1, Ppp2r5a, Aldh1b1,
Cdkn1a, Ogfod2, Furin, Gpbp1l1, Ezh2, Tet2, Lrrfip1, Esam, Klf5, Dhtkd1, Sfmbt1, Rad51, Acss3, Shisa6, Insyn1, Lgi4, Ints8, Vps36, Crip1, Blzf1, Prxl2c, Trdmt1, Chmp2a, Cpap, Irf7,
Gramd1c, Flot1, Acyp1, Frk, Hspa1l, Apold1, Pabir1, Vtn, Osbpl2, Skil, Btbd3, Ube2n, Grk5, Aebp2, Bin1, Capn5, Pigs, Ubp1, Tmem38b, Tmem109, Plpp1, Galnt17, Sirt6, Gm28557, Sec16a,
Cep89, Cyp2d26, Ccdc9b, Mt-Cyb, Trav10d, Cdk4, Nfyc, Spryd7, Rgs8, Trim11, Gm973, Gpr27, Mvk, Rem1, Sdhc, Bcas2, Rad1, Smim14, Tmed5, Derl2, Wipi2, Rplp0, Lrrc20, Apod, Ggt5,
Tesc, Eri1, Rngtt, Glod4, Kpna7, Ormdl1, Zfp764, Peli3, Frs3, Rnf167, Aoc3, Lta4h, Megf9, Ell3, Dnajb4, Kpnb1, Gpx1, Sucla2, Phyh, Itih2, Nos1ap, Snrpb2, Fzd7, Acp7, Zfp329,
Ift46, Gstm7, Ccn3, Phtf2, Tecpr2, Armh1, Rnase4, Prelid3a, Cyp1a2, Nwd1, Zcchc4, Nek7, Cib2, Myh9, Dyrk1b, Pir, Epo, Llgl2, Pkn3, Phospho1, Rbks, Clpb, Ctnnd1, Zbtb32, Traj12,
Ippk, Asph, Zfp839, Gpi1, Ranbp2, Sptbn1, Psma3, Cep44, Stk10, Triap1, Mroh5, Mgat1, Anxa10, Pabpc1, Plxnb2, Cfap97d1, Carf, Ninl, Zfp85, Cfap100, Fam47e, Idh3g, Mrpl40, Atxn3, Cct4,
Ccdc40, Wipi1, Asl, Lhfpl6, Kdg4, Kazald1, Sstr2, Pole3, Ppp4r4, Tgm1, Unc45a, Angpt2, Entpd8, Abcb4, Ammecr1, Mmaa, Rps6kb2, Jpt2, H2-K1, Itpk1, Surf6, Frmd4a, Pex5, Dynll1, Gas7,
Pard6b, Hspa4l, Emilin1, Csn3, Rbck1, Ifngr2, Ubxn6, Gm26965, Arhgap29, Adrb2, Acsm5, Knop1, Polr2g, Tceanc, Nsfl1c, Slc60a1, Lamc3, Plcb2, Cilk1, Map7d1, L3mbtl3, Rin1, Dnajc4, Pfas, Plbd2,
Aph1b, Serpinb5, Tmem186, Tspan4, Nsmaf, BC024978, Paip2, Trib1, Odad3, Riok2, Tfdp2, Atp5mf, Rnf215, Negr1, Ptk2, Cnbp, Klf2, Acadvl, Rnf25, Nacc2, Fam43a, Eeig2, Ddhd1, Ybx3, Zfp623,
Ccr3, Ppp1r12c, Txlng, Dsel, Prcc, Slc17a5, Naga, Tmtc4, Ccdc167, Dok1, Psg20, Fam124b, Zfp937, Tob1, Rnf113a2, Rpp40, Fmo4, Bnip2, Hyal1, Sorbs2, Rpl13a, Pttg1, Ramacl, Thyn1, Serf1,
Map3k9, Elovl4, Pdcl, Rufy1, Srarp, Smim40, Tnfrsf1a, Tyw2, Dcaf12, Psmc1, Slc35b2, Panx1, H2-M1, Trub1, Apbb1ip, Cpeb1, Pik3r4, Pabpc4l, Zxdc, Rfx3, Bap1, Parn, Slc38a10, Lpin2, Flvcr2,
Comtd1, Ip6k1, Atp2b1, Ggt1, Arrb2, Mettl21c, Baz2a, Cd46, Lix1l, Zbtb25, Hoxb5, Ank, Spr, Chmp1a, Noct, Nsun5, Azin2, Gramd4, Coq10b, Rnf7l, Coil, Banf1, Pcdh12, Eml2, Rps4x,
Slc25a38, Wdr7, Donson, Trim24, Trp53bp2, Samd15, Inf2, Mta3, Cd302, Ddx41, Dpy19l3, Zdhhc16, Capn7, Zfp553, Rhot1, Pot1a, Dhrs13, Rhoq, Il3ra, Kng2, Mfn2, Hnrnpu, Numb, Prkx, Gimap6,
Tmem217, Fbxo22, Txnip, Sh3yl1, Plaa, Rab29, Mpg, Gnb1l, Tmt1a, Taf11, Ptgir, Caml, Prim1, Camkk2, Zfand4, Ct45a, Zfp58, Prob1, Shank2, Mark4, Chrdl2, Zfp24, Slc25a42, E2f1, Elof1,
Ndufb11, Wdr1, Gemin4, Bfsp2, Mta1, Arhgdia, Adamtsl3, Pnn, Ipo5, Ptpro, Lpar3, Dtwd2, Ppp1r3f, Rpl24, Zc3h12a, Pdzrn3, Nacc1, Ddo, Cmbl, Arl1, Wrap53, Cope, Btg3, Rps6kc1, Nop53,
Cnih4, Pepf, Man2a1, Psme2, Zfp354c, Rps15a, Fbxo2, Snrpe, Adamtsl4, Zfp111, Rybp, Hecw2, Kifbp, Utf1, Dzip1l, Trim8, Cnr1, Id4, Syne2, Spsb2, Tprg1l, Gm10715, Irx2, Plekho1, Pmepa1,
Cyp3a13, Ap3m2, Tram2, Rb1, Crem, Kif26a, Zbtb14, Wbp1, Tpst2, Plekhg3, Atad5, Fancl, Atg4b, Med22, Sfrp1, Gigyf2, Tfe3, Hccs, Lrp3, Ptprn, Desi2, Zbed6, Gpr161, Fam167a, Cdc27,
Magec2, Galk2, Rab1a, Agpat5, Fzd8, Nme2, Pcyox1, Mtx2, Ldlrad4, Dnajb14, Amigo3, Gm42688, Timm29, Gm20521, Zfp715, Eif2s1, Dzip1, Mgme1, Hspa5, Rad50, Fcho1, Proz, Arl10, Mlip, Chrnb2,
Crlf3, Mrgbp, Tmem33, Acap2, Pced1a, Chia1, Pex16, Frs2, Usp13, Arl4a, Hmgxb3, Brd1, Col10a1, Cox4i1, Golgb1, Ano10, Prss51, Loxl1, Ndufab1, Cln5, Tle4, Cep126, Adss1, Actb, Runx2,
Rab5a, Astn1, Muc1, Srgap2, Tbc1d10b, Acss2, Icam2, Dnajc18, Mgat4a, Trp53i11, Cyb5r4, Kcnc3, Cd300a, Mia, Cdc42se2, Iqgap1, Cdx2, Zbtb38, Tubgcp2, Lyrm7, Stambpl1, Gmfg, Dnm2, Pcdhga11, Casq1,
Tacr3, Vrtn, Tarbp1, Oaz1, Serpinb9e, Nutf2, Pdss2, Adgrb3, Drosha, Nup205, Acad9, Fads2, Lonp1, Cacfd1, Cd81, Cldn4, Atxn7l1, Sgsm1, Perp, Cd209b, Pomk, Mrps35, Mxd3, Syce2, Lpar5,
Thra, Map4k1, Ppp1r13b, Zc3h8, Ccdc59, Jade1, Msh5, B230104I21Rik, Zdhhc24, Cetn4, Tmem267, Heyl, Fem1a, Folr1, Ptger3, Trim13, Ddx55, Camk1g, Ttc9, Cmah, Xylb, Tpcn2, Exosc4, Snx11, Ivns1abp,
Pcdha9, Tgfb1, Oard1, Ciart, N4bp2l1, Necab2, Endog, Agtrap, Tmem258, Sesn3, Gab2, Uqcrc2, Mydgf, Homer3, Cntnap2, Zkscan14, Apobr, Atosa, Angel2, Mageb16, Cdipt, Zfp975, Gtf3c6, Smarcd2, Sri,
Ttc39b, Gpkow, Fam241a, Haus7, Gm10190, Pate2, Slc11a2, Rnmt, Fgf21, Dnase1l1, Ipo11, Rcbtb1, Nup133, Ogdhl, Sgpp1, Lrtm2, Atp6v0b, Zhx3, D7Ertd443e, Basp1, Peak1, Nr2f6, Siae, Nectin3, Tank,
Gmcl1, Pbdc1, Coxfa4l3, Arpc2, Unc5c, Nit2, Efl1, Ndufa13, Trmo, Sapcd2, Agfg1, Dlg1, Uros, Trim55, Rapgef2, Eif4a3, Ppp4c, Gatd1, Ggps1, Clcn7, Zfp36, Cpne1, Itga5, Necap1, Vac14,
Rbl1, Ank3, Rasal3, Ppp1r9b, Tmem11, Mrm1, Wdfy3, Fkbp11, Slc25a46, Rps6kl1, Elf5, Arnt, Stard10, Uqcc5, Haus5, Sertad2, Mbnl1, B3gnt7, Setbp1, Tmod1, Epb41l2, Fkbp14, Vta1, Bcr, Mapkbp1,
Dyrk4, Trappc1, Uaca, Hspb2, Rerg, Mosmo, C2cd3, Mrpl27, Pabpc1l, Hrc, Adamtsl5, Efs, Hc, Atm, Gm5464, Pou3f3, Utp14a, Timp3, Dnm3, Itpa, Rxrg, Foxo6, Rab39a, Gpat3, Matn2,
Spata1, Zfp882, Ccdc28a, Serpinb9g, Mphosph6, Cdkn2aip, Mrpl44, Ier5, Nudcd1, Qrfpr, Ube2t, Lcmt2, Or7g31, Sox6, Pde8a, Pcmt1, Eif3j1, Cdk2ap1, Iqub, Dynlt2b, Asxl2, Pcolce, Tuba1a, Ccna2, Nin,
Slc12a5, Pmf1, Ldhb, Tmem182, Exosc2, Hpf1, Pdhx, Bloc1s6, Anapc1, Ddb1, Rab4b, Fads1, Ing5, Scrn2, Gm28308, Ppp1r9a, Vwa3a, Nipsnap3b, Krtcap3, Mms19, Camk2b, Map2k3, Zfp560, Snx5, Npcd,
Adpgk, Tmem132a, Pik3cg, H2bc22, Usp22, Ppargc1a, Septin2, Clns1a, Mfsd12, Ppt2, Acad11, Gabarap, Qsox2, Atic, Sod3, Nrgn, Polr3k, Srp9, Rpl32, Ganc, Dpm2, Kcnj8, Plekhf1, Fgfr1, Gnl3,
Prdm1, Pyurf, Lmf2, Btg2, Rgs2, Faf2, Stau1, Anapc16, Utp18, Snrpa, Cavin3, Cnot1, Dnah14, Nubp2, Cdca7, Akain1, Kif12, Naa12, Aldh1l2, Tsen34, Ctdsp2, Sec23a, Ss18l1, Ppp1r11, Cc2d2a,
Napa, Fgf2, Zfp773, Adss2, Map3k2, Tax1bp3, B3gnt2, Nap1l4, Alg13, Kctd17, Mideas, Tent4b, Slc16a1, Serpina6, Cers6, Pank1, Wdtc1, Sec14l1, Slc10a6, Hdac6, Synj2bp, Gm14548, Zkscan2, Mcph1, Poli,
Slc48a1, Ttc21a, Kpna3, Zbtb8b, Hddc3, Epha4, Cdc20, Antkmt, Bbs10, Erlin2, Rrm1, Gm10717, Zfp738, Hsd17b7, Apc, Gata2, Rab8a, Spg21, Lrch3, Coa8, Lrrc40, Lmbr1, Dnajb12, Dlc1, Gramd1b,
Vcpip1, Rbmxl1, Tdpoz3, Sec11c, Bmp8a, D2hgdh, Prkab1, Atg10, Gar1, Rcn2, Cdca4, Epcam, Hrh3, Mgat4e, Irak4, Ube2c, Bend5, Mcc, Ccne2, Birc3, Pdhb, Ncbp2, Map4k3, Cish, Habp2,
Zfp768, Nup62cl, Utp4, Tmem40, Ccdc85c, Cyp3a25, Mief1, Rslcan18, Rnf114, Dph3, Gpr108, Eif2b2, Bloc1s3, Zfp449, Polr2a, Hprt1, Eral1, Nenf, Rab14, Ufm1, H60b, Ipmk, Tap1, Mdk, Flt4,
Hgd, H3c1, Gm43552, Dmgdh, Tmod4, Atp5f1a, Dph7, Tbc1d4, Pip5k1b, Rgp1, Vamp1, B4galt7, Dzank1, 4930524J08Rik, Snx12, Mt2, C2cd4b, Hcfc2, Aak1, Ccp110, Syt3, Lamc1, Mbtps2, Chsy1, Zswim8,
Cryab, Lrrc39, Neurl1b, Pkp2, Lipt1, Gm28036, Jag1, Tvp23b, Ncoa6, Ccdc171, Mzf1, Galr3, Smim19, Akp3, Fkbp4, Zmym6, Oser1, P2rx3, G6pc3, Tnni2, Cpe, Unc5cl, Mypop, Tomm34, Dpp3,
Cd2bp2, Ahsa1, Lpar1, Mybpc2, Calcoco1, Rbm11, Ppp4r2, Mier2, Prkcg, Sox12, Nup42, Slc22a23, Sec24b, Hid1, Slc60a2b, Camk2a, Derl1, Trp53inp1, Cbl, Smtn, Camta2, Exo1, Gcc2, 1700056E22Rik, Slc22a4,
Fbxo44, Mnt, Ppp2r1a, Lin28a, Hsp90aa1, Zfpl1, Zcchc8, Zfp277, Tmem132b, H2-M3, Map2k4, Herc4, Slco1a8, Gba2, Zc3h11a, Yrdc, AU018091, Arl6ip6, Eed, Kctd10, Col18a1, Nab2, Apbb2, Ddhd2, Nox3,
Or5w18, Iqank1, Cdt1, Gprasp3, Gpsm1, Trpm7, Art4, Pdcd10, Rarg, Esyt1, Ube2e1, Fam234a, Shq1, Alg8, Zfp74, Mettl17, Pdyn, Apoe, Ube2v1, Perm1, Arpin, Epn2, Nelfcd, Bet1l, Zfp407,
Kel, Usp15, Coq8b, Pfkfb1, Rtel1, Pcm1, Rbm47, Mxd1, Ldah, Apon, Dctn5, Ptp4a1, Tacc3, Pnpo, Dhx38, Cep162, Tmem209, Prpf39, Socs5, Rpp25l, Nle1, Zmynd11, Phf14, Tfam, Rnf115,
Gprasp1, Ginm1, Coro1c, Plaat1, Hnrnpab, Ckap5, Cnot10, Ing4, Krt18, Med4, Catsper2, Sult1a1, Efcab14, Rab27a, Ift74, Sh3bp1, Piga, Septin6, Bsg, Naxd, Rab5b, Atg2b, Zw10, Csgalnact2, Cyhr1,
Mrpl37, Aloxe3, Nf2, Bmp6, Syt11, Tbrg4, Tbck, Eif2a, Miga1, Rpl30, Sack1e, Grcc10, Sh2b1, H1f7, Scg3, Psap, Syngr4, Cyth2, Exoc4, Eif2b4, Dll1, Dkc1, Mtrex, Pih1d1, Mettl22,
Ercc8, Uck1, Sh2b3, Mtpn, Insig1, Shisa4, Cdr2, Mrpl23, Dcun1d2, Cd276, Hspa2, Phactr2, Avpi1, Cfb, Zfp1006, Actr1a, Fyttd1, Kif3a, Akr1b8, Irf3, Plekho2, Rasgrp2, Ube2j1, Cnksr1, Gpr137c,
Borcs7, Mpi, Tyro3, Slc25a32, Cln6, Fhl2, Mnd1, Rbms2, Pdzd8, Ttll4, Clp1, Fetub, D17H6S53E, Fra10ac1, Zc3h11d, Akirin2, Herc1, Metap2, Uqcr11, Atf1, Mc3r, Mylpf, Racgap1, Slc7a1, Rbm3,
Rpusd2, Zfp90, Iah1, Pla2g6, Sf3b3, Bcat2, Lrrc3b, Megf6, Serinc1, Adam11, Lysmd1, Ly6m, Cog3, Il1rn, Fbxl21, Tspyl5, Rgs16, Foxn3, Psmb2, Phyhd1, Cep85l, Cpsf4l, Tmprss5, Bltp3b, Limd2,
Sart1, Il22ra1, Atl1, Zfp977, Abcb5, Cbx8, Efcc1, Fam53a, Jak2, Zfp418, Kdelr3, Pcnx3, Jrk, Orai1, Bdh1, Trnt1, H2-T24, Selenok, Fer, Tamalin, Kcnab1, Ttc12, Ssr1, Gimap9, Gfpt1,
Dram2, Cndp2, Drc2, Zfp948, Larp7, Cant1, Rab30, Prkca, Lrrk1, Klhl21, Reep3, Pigz, Zfp110, Fgd6, Mrps18a, Anln, Dynlrb2, Dnajc16, Pknox1, Trmt10a, Slc9b2, Myc, Cfap47, Pmpcb, Smc2,
Pnpla8, Ak8, Gemin2, Map3k20, Lima1, Entpd2, Slc25a15, Smim11, Cd82, Magi2, Noxa1, Fkbp9, Brd3, Frg1, Pecr, Pcbp1, Hmga2, Wbp1l, Spc24, Elob, Ccdc80, Kremen1, Pcca, Pym1, Elk1,
Has2, Preb, Cc2d1a, Trav17, Ciao2b, Rpl27, Fam110b, Zfp148, Mindy2, Rack1, Hpcal1, Uck2, Csnk1e, Vegfa, Myl12b, Pes1, Cpeb3, Reck, Serinc2, Nifk, Bod1l, Rbm38, Cdiptos, Slc12a6, Cln3,
Kctd14, Zfp84, Zbtb3, Amacr, Depp1, Nr2c1, Lrrc41, Cdkn2c, Atp11b, Epor, 3425401B19Rik, Rdh11, Blcap, Dtymk, Trappc2l, Lbhd1, Wdr37, Ccdc163, Lamtor4, Bad, Gm10778, Gphr, Selenbp1, Itsn2, Elmod3,
Hnrnpul1, Dlg5, Mbnl3, Prkce, Zfp820, Arhgap12, Msrb3, Hdac7, Mphosph8, Fastk, Jarid2, Dhx57, Scg5, Taf13, Gck, Gtf3c5, Ric1, Phactr1, Trip10, Rtn4ip1, Atox1, Ttc9c, Pgap6, Synpo2, Zfp248,
Zfp503, Dclre1a, Dnajb1, Gm6034, Timmdc1, Lsm6, Sh3glb1, Rnft1, Slc29a1, Arhgef25, Ppp1cb, Scd4, Drc12, Cep164, Top2a, Dffb, Vamp3, Nus1, Srrm4, 4930522L14Rik, Anapc5, Ctf1, Rell1, Prex1, Serpinb9d,
Nr1d2, Gramd2a, Snrnp200, Zfp867, Carinh, Prrc2a, Ctsa, Col16a1, Ccar2, Pou5f1, Dele1, Chp1, Zfp827, Uqcc1, Epb41l5, Ddx39b, Rab13, Brdt, Brd4, Cherp, Piezo1, Th, Gm43720, As3mt, Selenoh,
Afg3l2, Nras, Kif18b, Adprm, Garre1, Rab2b, Wdr3, Fancb, Hmces, Fxyd1, Csdc2, Nfic, Ackr3, Nova1, Dclk1, Pbk, Zscan12, Apoc1, Ccdc146, Tmed3, Lamtor5, Hagh, B4galnt3, Evc, Arf4,
Spink8, Myadm, Asxl1, Haus3, Tgs1, Wls, Fam78b, Il17ra, Btbd17, Fam228b, Clybl, B230307C23Rik, Paqr8, Rbm17, Svil, Btrc, Ago1, Pank3, Aprt, Xpot, Ngly1, Sars2, Ubxn7, Dact3, Cct8l1,
Ncbp3, Mllt6, Sack1d, Srp68, Krtap5-4, Cog7, Dnajc1, Gm614, P2ry1, Iqcg, Rgs20, Parp4, Creb5, G3bp2, Vps39, Pkn2, Rnf43, Rnd3, Tceanc2, Psg29, Cmtm1, Mrps22, Caskin1, Zfp708, Svbp,
Arhgef26, Ckap4, Ubb, Prokr1, Cdkal1, Stx7, Myof, Cyb5d1, Nav2, Sema6b, Bri3bp, Ercc4, Mrpl13, Lrrc42, Rps6ka2, Prox1, Lmcd1, Purg, Krt71, Tagln2, Rhob, Rapgef6, Wdr44, Kcnh6, Vsig10,
Ms4a4c, Bambi, Lmf1, Suco, Pank4, BC051142, Nox4, Eaf2, Nova2, Ghitm, Adi1, Gm28778, Ube3b, Akr1e1, Strn4, Ptpn12, Pawr, Katnbl1, Cep290, Slc43a3, Rnf14, Spidr, Dbnl, Pfn2, Aco1,
Fzd1, Lrrc24, Pik3c2b, Angpt4, Itm2b, Lrp6, Apba1, Polr2i, Itsn1, Rnf4, Gbe1, Engase, Ska3, Socs6, Enkd1, Spaca6, Mta2, Agap3, Cntrl, Slc25a53, Smad7, Agpat2, Serpini1, Gstm2, Dars1,
Fam13b, Rnf31, Abo, Kat8, Asnsd1, Zfp113, Actn2, Ghdc, Lsm3, Scrib, Txnrd1, Pdlim7, Ppil6, Nkx2-3, Pccb, Mmp14, Xdh, Dalrd3, Gatc, Kif20a, Spire2, Zcchc3, Gkap1, Ankle2, Cdk18,
Sptssa, Ino80, Ercc6l, Ttll11, Ccdc97, Arhgap28, Eva1a, Mpp2, Snrpf, Coprs, Hgfac, Slc22a15, Tmem68, Ndufb2, Slc26a2, Tbc1d16, Plxnb1, Sod1, Lama1, Mvd, Lztr1, Creld2, Hamp, Tbc1d17, Iffo2,
Myo5a, Yipf6, Kdelr1, Mapt, Taf6, Ruvbl1, Ugt1a6b, Tmem62, Nucb2, Cdk6, Mif, Cavin4, Tubgcp6, Nup54, Dnajb6, Tfdp1, Ntmt1, Rfk, Rps19bp1, Nedd9, Cnih1, Stag1, Pax3, Zfp664, Cog8,
Commd5, Smim20, Gm21738, Brwd1, Polr3b, Pals1, Abcb9, Vps45, Serp1, Stxbp5l, Adcy7, Pogk, Trpt1, Scaf11, Amer2, Ftsj3, Cdca2, Dusp19, Pde7b, Pex26, Runx3, Tmsb4x, Eny2, Rpl22, Prss52,
Stkld1, Rchy1
